Organism: Mus musculus
Source: miEAA, miRBase Cluster precursor

microRNAs (3):
mmu-mir-3618, mmu-mir-1306, mmu-mir-185

microRNA set: chr16 18284239 18327465
